# positive regulation of endothelial cell chemotaxis by VEGF-activated vascular endothelial growth factor receptor signaling pathway

Organism: Mus musculus
Source: Gene Ontology annotations
Aspect: biological process
Evidence codes: IEA electronic annotation; ISO sequence orthology

The series of molecular signals initiated by the binding of a vascular endothelial growth factor (VEGF) to its receptor on the surface of a cell, which activates or increases the frequency, rate or extent of endothelial cell chemotaxis.

Genes annotated directly (1):
- Vegfa (vascular endothelial growth factor A): involved in, IEA; ISO

Identifier: GO:0038033
Synonyms: positive regulation of endothelial cell chemotaxis by VEGF-activated vascular endothelial growth factor receptor signalling pathway; positive regulation of endothelial cell chemotaxis by VEGF/VEGFR signaling pathway; VEGF-VEGFR-induced endothelial cell chemotaxis
Parent terms: is a positive regulation of cell migration by vascular endothelial growth factor signaling pathway; is a vascular endothelial growth factor receptor signaling pathway; is a positive regulation of endothelial cell chemotaxis
